GO term: phosphoric ester hydrolase activity
Species: Xenopus laevis
Database: Gene Ontology annotations
Description: Catalysis of the reaction: RPO-R' + H2O = RPOOH + R'H. This reaction is the hydrolysis of any phosphoric ester bond, any ester formed from orthophosphoric acid, O=P(OH)3.
Identifier: GO:0042578
Parent terms: is a hydrolase activity, acting on ester bonds
Child terms with annotated genes: phosphoric diester hydrolase activity (78); phosphatase activity (283); triphosphoric monoester hydrolase activity (1)
Aspect: molecular function
Further genes annotated only to more specific terms: 359
Evidence codes: IEA electronic annotation

Genes annotated directly (3):
- fbp1.L (fructose-bisphosphatase 1 L homeolog): enables, IEA
- fbp1.S (fructose-bisphosphatase 1 S homeolog): enables, IEA
- fbp2.L (fructose-bisphosphatase 2 L homeolog): enables, IEA
